Organism: Homo sapiens
Source: ChEA3, ARCHS4 co-expression library
Content: the 300 genes whose expression follows the factor's most closely across public RNA-seq samples

Co-expressed genes (300):
EPN1 TMEM259 CEP170B DNM2 MINK1 SYMPK SCRIB SH3GLB2 KIFC2 ATN1 BTBD2 GIPC1 PPP1R16A PRKCSH TNRC18 CIC SNRNP70 CAPN15 MRPL34 ACAP3 INTS1 ZMIZ2 PPP1R12C MROH1 SF3A2
FBRSL1 ARFGAP1 CLUH SCAF1 MAPK8IP3 MAP2K2 MIB2 MYH14 TSC2 TAOK2 DVL1 MAN2C1 LLGL2 PIK3R2 TLE5 RHOT2 GNA11 CDC42BPG PRR12 ANAPC2 CPSF1 PFKL ZNF598 CAMSAP3 TNK2
GNB2 INF2 ZNF865 EPS8L2 PCNX3 TPRN MICALL2 HDAC10 KAT2A INPPL1 SBF1 GIGYF1 PRRC2A CLASRP SLC2A4RG GAK ULK1 LENG8 SGSM2 GSK3A KMT2B ZNF512B MLLT1 WASH6P UPF1
PTPN23 ELMO3 INO80E PLXNB2 REXO1 DGKZ SCAMP4 SREBF1 STK11 TUBGCP6 REPIN1 D2HGDH FBXL19 RHPN1 PAK4 ATP6V0C NHSL3 PKD1 NCOR2 BICDL2 MAZ TRPM4 MTA1 PKD1P1 PILRB
ITPK1 ZSWIM8 ZDHHC8 RAPGEFL1 PPP6R1 TBC1D17 CENPB SACK1H MED25 DCAF15 ZC3H7B WDR90 ACADVL NPIPA1 MGAT4B KLC2 WIZ ZNF358 CLCN7 PIEZO1 TBC1D10B RAI1 NEURL4 TAF1C PKN1
TBC1D9B STRN4 DUS1L UBALD1 SH3GL1 BAG6 MAP2K7 MAP7D1 OGFR MGRN1 RAB11B TELO2 PIP5K1C NPDC1 FLYWCH1 NACC1 HOOK2 ARHGDIA PITPNM1 ATP13A1 PTPA CIZ1 CHERP GIT1 MAP3K11
NPEPL1 ADGRL1 SIN3B ZBTB7B LMF2 VARS2 TONSL FAM193B AKT1 MLXIP LTBP3 ADAM15 POLRMT HSF1 ESRRA NELFB ERF PLEKHH3 CLPTM1 U2AF2 PACS2 INTS11 ZNF768 SH2B1 DAB2IP
PNPLA6 LRRC45 TOM1L2 NDOR1 PKP3 SSBP4 IRF2BP1 RAVER1 MBD3 FBRS CSNK1D ATP13A2 ANO9 HIP1R TNPO2 PPDPF TJP3 PLCD3 TRAF7 CLSTN1 PTOV1 ATXN2L LSR MAST2 SSH3
MAP3K10 ATF6B GLI4 LAMA5 TPCN1 MYO15B SDF4 MTA2 BRF1 ENGASE EVI5L RNF187 LRP3 MARK2 NOXA1 CDK10 MLLT6 ST14 ATG2A MTSS2 PLXNB1 MOGS OPLAH RECQL4 SRRM2
PLCB3 MISP HGS GRINA MAPK3 ARHGAP39 TMEM94 ABR ABCA2 PPFIA3 TMC4 SLC25A23 SMARCC2 SLC38A10 CAMTA2 ARHGEF16 KIF1C PTPRF XAB2 WDTC1 PPP1R9B CLDN3 OSTC TRABD PSMA4
ZFTRAF1 SAMD4B CASKIN2 RAB11FIP3 AGAP3 RABL6 HSF4 CAPN1 DUSP8 CLSTN3 IKBKG PPP1R13L DNAJB2 DGKQ CSNK1G2 ANKRD52 SRCAP MEGF8 SART1 JAG2 SLC25A10 LONP1 HID1 WNK2 HR
FHIP2B PIDD1 CPTP MICAL3 PRKACA PLXNA3 SREBF2 HNRNPUL1 LRP5 TYK2 SUPT5H RANGAP1 ENTPD6 AKT1S1 AP3D1 CHTF18 SMG5 EEF1A2 PHRF1 DNAJC5 SCYL1 IRAK1 ABHD17A RFNG TMEM132A

Transcription factor: CC2D1A (coiled-coil and C2 domain containing 1A)
